# negative regulation of interleukin-3 production (GO:0032712)

Organism: Mus musculus
Source: miEAA, GO Annotations indirect mature

microRNAs (11):
mmu-miR-1199-5p, mmu-miR-1964-5p, mmu-miR-466d-5p, mmu-miR-466h-5p, mmu-miR-466i-5p, mmu-miR-466j, mmu-miR-466k, mmu-miR-466l-5p, mmu-miR-466m-5p, mmu-miR-466n-5p, mmu-miR-669m-5p
